CHEMBL385478
Homo sapiens, DSigDB

Evidence: kinase inhibitor profiling, Roche panel

Targets (3):
- CDC7 (cell division cycle 7): Ki 1.0 nM
- HIPK2 (homeodomain interacting protein kinase 2): Ki 6.30957 nM
- MAP4K4 (mitogen-activated protein kinase kinase kinase kinase 4): Ki 3.98107 nM
